Gene list: PMC9720390-Table 2.xlsx-Supplementary Table 2-Supplementary Table 2 Modulation Of Differentially Expressed Genes In Groups Receiving Different Doses Of FTC-TAF And FTC-TDF SRY
Species: Homo sapiens
Database: Enrichr library Rummagene transcription factors
Study: PMC9720390
Set type: gene sets mined from supplementary tables of open-access papers
Resource: https://rummagene.com/

Genes (41):
CACTIN, RAD51C, GTF3A, VPS37C, CNOT12, SNAP29, DDX27, DVL2, CLNS1A, RPS7, TXNRD3, METTL17, NDUFS3, ZDHHC7, ADH5, MRFAP1L1, HSCB, MRFAP1, ABCF3, TBCB, CFL1, EIF2B1, EMC4, SUFU, ATP5PF,
AKAP8, SEM1, RSU1, SAFB2, RIC8B, CASKIN2, IDH1, FXR2, IDNK, CHN1, DELE1, UCKL1, DCAF15, PARP6, SCAF4, ISCU
